Suppression Of Apoptosis
Homo sapiens, Enrichr library Reactome Pathways 2024

Set type: genes taking part in a curated pathway
Resource: https://reactome.org/download-data

Genes (12):
- MAPK1 (mitogen-activated protein kinase 1)
- TRIM27 (tripartite motif containing 27)
- RV3655C
- CTSG (cathepsin G)
- RV3364C
- RV3654C
- GSK3A (glycogen synthase kinase 3 alpha)
- PTPA (protein phosphatase 2 phosphatase activator)
- LPRM
- SFPQ (splicing factor proline and glutamine rich)
- RNF213 (ring finger protein 213)
- MAPK3 (mitogen-activated protein kinase 3)
